RESPONSE TO ANTI-RETROVIRAL THERAPY (DDI/D4T) IN HIV-1 (GRADE 2 PERIPHERAL NEUROPATHY)
Homo sapiens, Enrichr library GWAS Catalog 2025

Set type: genes mapped to variants associated with a trait
Resource: https://www.ebi.ac.uk/gwas

Genes (9):
CYRIA, GLIS3, GPC6, IL37, IL6R, KIF20B, NEFL, NFE2L3, WDHD1
